Organism: Homo sapiens
Source: Enrichr library Virus-Host PPI P-HIPSTer 2020
Set type: human proteins that interact, or are predicted to interact, with a virus or viral protein
Resource: http://phipster.org/

Genes (82):
- VDR (vitamin D receptor)
- CD8A (CD8 subunit alpha)
- UBD (ubiquitin like modifier D)
- SUMO2 (small ubiquitin like modifier 2)
- DDX39B (DExD-box helicase 39B)
- NR0B2 (nuclear receptor subfamily 0 group B member 2)
- YWHAB (tyrosine 3-monooxygenase/tryptophan 5-monooxygenase activation protein beta)
- SQSTM1 (sequestosome 1)
- ATM (ATM serine/threonine kinase)
- NR4A1 (nuclear receptor subfamily 4 group A member 1)
- DDX42 (DEAD-box helicase 42)
- EIF4A1 (eukaryotic translation initiation factor 4A1)
- RAD23B (RAD23 nucleotide excision repair protein B)
- NPM1 (nucleophosmin 1)
- ESR1 (estrogen receptor 1)
- YWHAE (tyrosine 3-monooxygenase/tryptophan 5-monooxygenase activation protein epsilon)
- PDCD4 (programmed cell death 4)
- AHCY (adenosylhomocysteinase)
- DDX47 (DEAD-box helicase 47)
- HNRNPM (heterogeneous nuclear ribonucleoprotein M)
- SMARCA5 (SNF2 related chromatin remodeling ATPase 5)
- YWHAQ (tyrosine 3-monooxygenase/tryptophan 5-monooxygenase activation protein theta)
- PFAS (phosphoribosylformylglycinamidine synthase)
- ELAVL1 (ELAV like RNA binding protein 1)
- PABPC1 (poly(A) binding protein cytoplasmic 1)
- SMARCA4 (SWI/SNF related BAF chromatin remodeling complex subunit ATPase 4)
- PGR (progesterone receptor)
- RECQL (RecQ like helicase)
- HSPA4 (heat shock protein family A (Hsp70) member 4)
- YWHAG (tyrosine 3-monooxygenase/tryptophan 5-monooxygenase activation protein gamma)
- PPARG (peroxisome proliferator activated receptor gamma)
- PKM (pyruvate kinase M1/2)
- SRC (SRC proto-oncogene, non-receptor tyrosine kinase)
- STAT1 (signal transducer and activator of transcription 1)
- CHD4 (chromodomain helicase DNA binding protein 4)
- EIF4A3 (eukaryotic translation initiation factor 4A3)
- DDX1 (DEAD-box helicase 1)
- BRCA1 (BRCA1 DNA repair associated)
- VCP (valosin containing protein)
- HNRNPA2B1 (heterogeneous nuclear ribonucleoprotein A2/B1)
- SIRT1 (sirtuin 1)
- MSN (moesin)
- ARRB2 (arrestin beta 2)
- EP400 (E1A binding protein p400)
- UBC (ubiquitin C)
- RARA (retinoic acid receptor alpha)
- DDX21 (DExD-box helicase 21)
- DDX6 (DEAD-box helicase 6)
- DDX3X (DEAD-box helicase 3 X-linked)
- APP (amyloid beta precursor protein)
- CHD1 (chromodomain helicase DNA binding protein 1)
- THRA (thyroid hormone receptor alpha)
- ABL1 (ABL proto-oncogene 1, non-receptor tyrosine kinase)
- SUMO1 (small ubiquitin like modifier 1)
- PSME3 (proteasome activator subunit 3)
- MAGOH (mago homolog, exon junction complex subunit)
- HNRNPR (heterogeneous nuclear ribonucleoprotein R)
- EP300 (EP300 lysine acetyltransferase)
- YWHAH (tyrosine 3-monooxygenase/tryptophan 5-monooxygenase activation protein eta)
- STAT3 (signal transducer and activator of transcription 3)
- NR3C1 (nuclear receptor subfamily 3 group C member 1)
- NDUFA9 (NADH:ubiquinone oxidoreductase subunit A9)
- RAD54L2 (RAD54 like 2)
- AR (androgen receptor)
- SFN (stratifin)
- VCAM1 (vascular cell adhesion molecule 1)
- PEX5 (peroxisomal biogenesis factor 5)
- BAG3 (BAG cochaperone 3)
- EIF4A2 (eukaryotic translation initiation factor 4A2)
- RXRA (retinoid X receptor alpha)
- RBM8A (RNA binding motif protein 8A)
- DDX5 (DEAD-box helicase 5)
- ERCC6L2 (ERCC excision repair 6 like 2)
- FN1 (fibronectin 1)
- DDX17 (DEAD-box helicase 17)
- DDX18 (DEAD-box helicase 18)
- GRB2 (growth factor receptor bound protein 2)
- HNRNPH1 (heterogeneous nuclear ribonucleoprotein H1)
- DHX9 (DExH-box helicase 9)
- YWHAZ (tyrosine 3-monooxygenase/tryptophan 5-monooxygenase activation protein zeta)
- PAICS (phosphoribosylaminoimidazole carboxylase and phosphoribosylaminoimidazolesuccinocarboxamide synthase)
- PSMD4 (proteasome 26S subunit ubiquitin receptor, non-ATPase 4)

Set: Molluscum contagiosum virus subtype 1 MC100R (gene: MC100L)
